neurodegeneration with ataxia, dystonia, and gaze palsy, childhood-onset
Homo sapiens, GenCC gene-disease validity submissions

Identifier: MONDO:0014940

Genes (1):
- SQSTM1 (sequestosome 1): strong (autosomal recessive, Ambry Genetics); definitive (autosomal recessive, Illumina) PMID:18346206 PMID:27545679; strong (autosomal recessive, Labcorp Genetics (formerly Invitae)) PMID:27545679 PMID:29959261; strong (autosomal recessive, PanelApp Australia) PMID:27545679
